Organism: Homo sapiens
Source: DisGeNET, all sources
Class: Disease or Syndrome

Score 0.3 or more (2):
- DCX (doublecortin)
- MNT (MAX network transcriptional repressor)

Score 0.1 to 0.3 (1):
- ARX (aristaless related homeobox)

Score below 0.1, mostly text-mined (11):
PAFAH1B1, ANXA1, CDK5, FCN2, FLNA, GCHFR, IL12A, MNAT1, CDK5R1, CDCA5, UPK3B

Disease: X-Linked Lissencephaly
UMLS: C1848199
